Organism: Homo sapiens
Source: Enrichr library DisGeNET
Set type: genes associated with a disease
Resource: https://www.disgenet.org

Genes (29):
- GSTP1 (glutathione S-transferase pi 1)
- GRP (gastrin releasing peptide)
- FOLH1B (folate hydrolase 1B (pseudogene))
- FOLH1 (folate hydrolase 1)
- SH2B1 (SH2B adaptor protein 1)
- AR (androgen receptor)
- AGER (advanced glycosylation end-product specific receptor)
- IL5 (interleukin 5)
- EGR1 (early growth response 1)
- GNRH1 (gonadotropin releasing hormone 1)
- FGF8 (fibroblast growth factor 8)
- EEF1A1 (eukaryotic translation elongation factor 1 alpha 1)
- GHRH (growth hormone releasing hormone)
- IL3 (interleukin 3)
- TP53 (tumor protein p53)
- KLK3 (kallikrein related peptidase 3)
- ERBB2 (erb-b2 receptor tyrosine kinase 2)
- CLU (clusterin)
- CDK4 (cyclin dependent kinase 4)
- SRD5A2 (steroid 5 alpha-reductase 2)
- LGALS8 (galectin 8)
- MYC (MYC proto-oncogene, bHLH transcription factor)
- FGF7 (fibroblast growth factor 7)
- IL13 (interleukin 13)
- CD59 (CD59 molecule (CD59 blood group))
- ADRA1A (adrenoceptor alpha 1A)
- PRL (prolactin)
- ESR1 (estrogen receptor 1)
- HMGB1 (high mobility group box 1)

Gene set: Prostatic Hypertrophy
